TG(24:0/22:5(4Z,7Z,10Z,13Z,16Z)/22:4(7Z,10Z,13Z,16Z))
Homo sapiens, Harmonizome dataset HMDB Metabolites of Enzymes

Link: http://www.hmdb.ca/metabolites/HMDB47548
Set type: metabolite
Association: protein-metabolite associations by manual literature curation
Measurement: association by literature curation

Genes (34):
- APOA1 (apolipoprotein A1)
- LIPC (lipase C, hepatic type)
- LPL (lipoprotein lipase)
- CPT2 (carnitine palmitoyltransferase 2)
- CES1 (carboxylesterase 1)
- APOE (apolipoprotein E)
- MTTP (microsomal triglyceride transfer protein)
- PNPLA3 (patatin like domain 3, 1-acylglycerol-3-phosphate O-acyltransferase)
- P4HB (prolyl 4-hydroxylase subunit beta)
- CD36 (CD36 molecule (CD36 blood group))
- MOGAT1 (monoacylglycerol O-acyltransferase 1)
- LIPG (lipase G, endothelial type)
- PLB1 (phospholipase B1)
- SLC27A1 (solute carrier family 27 member 1)
- LIPE (lipase E, hormone sensitive type)
- APOA5 (apolipoprotein A5)
- CPT1A (carnitine palmitoyltransferase 1A)
- DGAT1 (diacylglycerol O-acyltransferase 1)
- MOGAT3 (monoacylglycerol O-acyltransferase 3)
- PNLIPRP1 (pancreatic lipase related protein 1)
- LIPF (lipase F, gastric type)
- CETP (cholesteryl ester transfer protein)
- LIPA (lipase A, lysosomal acid type)
- CPT1B (carnitine palmitoyltransferase 1B)
- MOGAT2 (monoacylglycerol O-acyltransferase 2)
- PNLIPRP2 (pancreatic lipase related protein 2 (gene/pseudogene))
- MGLL (monoglyceride lipase)
- APOC3 (apolipoprotein C3)
- PNLIP (pancreatic lipase)
- DGAT2 (diacylglycerol O-acyltransferase 2)
- APOA4 (apolipoprotein A4)
- APOB (apolipoprotein B)
- PNPLA4 (patatin like domain 4, phospholipase and triacylglycerol lipase)
- CEL (carboxyl ester lipase)
